Disease: immunodeficiency 130 with HPV-related verrucosis
Species: Mus musculus
Database: Alliance of Genome Resources disease annotations
Description: A primary immunodeficiency disease that is characterized mainly by the onset of warts and verrucous or plaque-like skin lesions associated with HPV infection, usually in the first 3 decades of life and that has material basis in homozygous mutation in the IL7 gene on chromosome 8q21.
Identifier: DOID:0061171
Synonyms: epidermodysplasia verruciformis 5; epidermodysplasia verruciformis, susceptibility to, 5; EV5; IMD130; immunodeficiency 130
Parent terms: is a autosomal recessive disease; is a combined immunodeficiency; is a T cell deficiency; is a epidermodysplasia verruciformis
Evidence codes: IEA electronic annotation

Associated genes (1):
- Il7 (interleukin 7): implicated via orthology, IEA based on IL7 (Hsa)
